# negative cofactor 2 complex

Organism: Xenopus laevis
Source: Gene Ontology annotations
Aspect: cellular component
Evidence codes: IEA electronic annotation

A heterodimeric protein complex that can stably associate with TATA-binding protein on promoters, thereby preventing the assembly of transcription factors TFIIA and TFIIB and leading to repression of RNA polymerase II transcription. The two subunits, NC2alpha (Drap1) and NC2beta (Dr1), dimerize through histone fold domains of the H2A/H2B type present in the amino termini.

Genes annotated directly (2):
- dr1.S (down-regulator of transcription 1 S homeolog): part of, IEA
- dr1.L (down-regulator of transcription 1 L homeolog): part of, IEA

Identifier: GO:0017054
Parent terms: is a RNA polymerase II transcription repressor complex
